Organism: Xenopus laevis
Source: Xenbase phenotype annotations

Genes whose perturbation gives this phenotype (2):
- gdf6.L (growth differentiation factor 6 L homeolog): morpholino injection PMID:17010201
- gdf6.S (growth differentiation factor 6 S homeolog): morpholino injection PMID:17010201

Phenotype: absent retinal ganglion cell
Absence of retinal ganglion cell.
Identifier: XPO:0125286
Synonyms: missing retinal ganglion cell
